Organism: Homo sapiens
Source: DisGeNET, curated associations
Class: Disease or Syndrome

Associated genes (13):
- HSD17B4 (hydroxysteroid 17-beta dehydrogenase 4): score 0.30; CTD; 1 papers
- PEX1 (peroxisomal biogenesis factor 1): score 0.30; CTD; 3 papers
- PEX6 (peroxisomal biogenesis factor 6): score 0.30; CTD; 2 papers
- PEX10 (peroxisomal biogenesis factor 10): score 0.30; CTD; 4 papers
- PEX12 (peroxisomal biogenesis factor 12): score 0.30; CTD; 2 papers
- PEX13 (peroxisomal biogenesis factor 13): score 0.30; CTD; 2 papers
- PEX14 (peroxisomal biogenesis factor 14): score 0.30; CTD; 2 papers
- PEX19 (peroxisomal biogenesis factor 19): score 0.30; CTD; 1 papers
- ABCD3 (ATP binding cassette subfamily D member 3): score 0.30; CTD; 1 papers
- PEX2 (peroxisomal biogenesis factor 2): score 0.30; CTD; 1 papers
- PEX3 (peroxisomal biogenesis factor 3): score 0.30; CTD; 1 papers
- PEX16 (peroxisomal biogenesis factor 16): score 0.30; CTD; 1 papers
- PEX26 (peroxisomal biogenesis factor 26): score 0.30; CTD; 2 papers

Disease: Zellweger-Like Syndrome
UMLS: C0751594
